Gene list: MPT_INCREASED_PANCREAS_ADENOMA_INCIDENCE
Species: Mus musculus
Database: MSigDB 2026.2.Mm, tumour phenotype ontology
Description: greater than the expected number of a benign epithelial neoplasm with a glandular organization arising in the pancreas, occurring in a specific population in a given time period
Exact source: MP:0009043

Members (6):
- Men1 (multiple endocrine neoplasia 1)
- Prdx1 (peroxiredoxin 1)
- Gcgr (glucagon receptor)
- Cul9 (cullin 9)
- Pcsk2 (proprotein convertase subtilisin/kexin type 2)
- Bhlha15 (basic helix-loop-helix family, member a15)
